SRY human tf ARCHS4 coexpression
Homo sapiens, Enrichr library ARCHS4 TFs Coexp

Set type: genes whose expression correlates most with the named gene across public RNA-seq samples
Resource: http://amp.pharm.mssm.edu/archs4

Genes (299):
ABHD17B, AC004019.10, AC008759.1, AC009065.1, AC078899.3, AC092933.4, AC131097.4, AC240274.1, ACOT13, ALDH7A1, ALG5, ANKRD31, ANKRD37, AP000654.5, ARL6IP1P3, ASB6, ATP5MC2, AZIN2, B3GALT1, BCRP3, BEX3, BNIP3P1, BNIP3P22, BOC, BTBD17,
BUB1B-PAK6, C1DP1, CCDC181, CCDC198, CCDC24, CCDC74A, CCNB2P1, CD99P1, CDH2, CDKL3, CDO1, CENPV, CH17-164J11.1, CH17-296N19.1, CHCHD6, CIMIP2C, CINP, CLUL1, CNN3, COL2A1, COX7C, CREB1, CSRP2, CTB-1048E9.7, CTB-79E8.3,
CTD-2218G20.1, CTD-2537I9.19, CWC15, DDC, DDX25, DENND1A, DKKL1, DLK1, DMP1, DPCD, DPY30, DTX4, DYDC1, DYNC2LI1, EDNRB, EEF1A1P19, EEF1GP7, EFNB1, EIF3KP3, ELOB, ELP5, ELP6, ENPP7P12, EPHA4, EXOSC8,
FAM133CP, FAM162A, FAM181B, FAM222B, FEZF1, FGF18, FGFR1, FRZB, FZD3, GALNT12, GDF11, GJB7, GNAQP1, GPAA1P2, GPC3, GPX7, GTF2F2, H2AC25, H3-3A, HES4, HES5, HESX1, HIC2, HMGB1P17, HMGB2P1,
HMGN3, HNRNPA1P9, HSP90AA5P, HYLS1, IL17RD, ING4, IRX2, KIAA1958, KLHDC8B, KRT18P61, LENG9, LHX2, LHX5, MAPK6P3, MCTS1, MDK, METTL24, METTL5, MFAP2, MFSD2B, MIA2, MTF2, NBDY, NDUFA2, NDUFB11,
NDUFB4, NDUFB4P1, NINL, NIPSNAP1, NLGN4Y, NPY5R, NR2F6, NTRK2, NUAK2, OARD1, OR2T8, OR7E12P, OTX2, P3H4, PCDH11Y, PCDHGB8P, PFKFB1, PGAM1P10, PGM5P2, PIERCE1, PLEKHG4B, POLG2, POLR3K, POM121L1P, PPP1R14BP2,
PRDM16, PRDX2, PROCA1, PSMC1P8, PSPHP1, RAB36, RBBP4P1, RBIS, RCN2, RHEBP1, RIC3, RND2, ROMO1, RP1-102G20.2, RP11-1110J8.1, RP11-130L8.3, RP11-175E9.2, RP11-188I24.1, RP11-215A19.2, RP11-235E17.2, RP11-286N22.8, RP11-325O24.5, RP11-329J18.4, RP11-341D18.6, RP11-344E13.1,
RP11-365H23.1, RP11-367E12.4, RP11-371E8.4, RP11-402L1.12, RP11-43F13.1, RP11-492D6.3, RP11-520B13.8, RP11-589M4.4, RP11-697H9.5, RP11-730B22.1, RP11-744D14.1, RP11-83J16.3, RP11-8J23.1, RP11-92K2.2, RP3-497J21.1, RP5-1142J19.2, RP5-1174J21.1, RP5-882O7.1, RPL12P12, RPL12P2, RPL12P25, RPL13A, RPL15, RPL21, RPL21P126,
RPL21P43, RPL21P54, RPL22, RPL27A, RPL31, RPL34, RPL35A, RPL37, RPL37A, RPL6P30, RPS14, RPS15AP11, RPS15AP38, RPS19, RPS20, RPS23, RPS25, RPS27, RPS27A, RPS28, RPS29, RPS3AP6, RPS4Y1, RPS7P3, RPSAP1,
RPSAP16, RPSAP17, RPSAP66, RSPO1, RSPRY1, RXFP4, SALL2, SEC63P1, SEM1, SEMA6A, SIRAL1, SIX3, SIX5, SLC2A1, SLC47A1, SLIT2, SMOC1, SNRPB2, SNRPD2, SNRPE, SNRPF, SNX6P1, SOX1, SOX2, SOX21,
SP8, SPAG16, SPCS1, SPINK9, SPRY1, SRP14, SSC4D, ST13P12, ST6GALNAC3, STAM, STMN1P1, SUMO2, TBL1Y, TIMM21, TMA7, TMEM186, TMEM200C, TMEM258, TMEM88, TMSB15A, TP53AIP1, TPD52L1, TPRXL, TSR1, TSTD1,
TTC16, TTYH1, TUBAP1, TUNAR, U47924.6, UBA52P3, UBE2E3, UBE2NL, UPK1A, VAX1, WDR54, WIPF3, WNT7B, XRCC1, ZC3H8, ZFP82, ZIC2, ZIC3, ZIC4, ZNF334, ZNF663P, ZNF680P1, ZNF726, ZNF775
